Organism: Homo sapiens
Source: Harmonizome dataset GO Biological Process Annotations
Set type: biological process
Association: gene-biological process associations from curated gene annotations
Measurement: association by literature curation

Genes (42):
ABL2, ADRA1A, ARAP3, ARHGAP24, ARHGAP35, BCL6, CUL3, DAB2IP, DGKZ, DLC1, FBP1, FLCN, ITGA3, ITGB1, KANK1, KCTD13, MAPKAP1, MFN2, MYOC, NF1, NUP62, PPP2CB, RABGEF1, RAPGEF1, RASA1,
RASA2, RASA3, RASA4, RASAL1, RASAL2, RASAL3, SCAI, SLIT2, SPRY1, SPRY2, STAMBP, STMN3, SYNGAP1, TIMP2, TNFAIP1, TNK1, TRIM67

Gene list: negative regulation of small gtpase mediated signal transduction
Any process that stops, prevents, or reduces the frequency, rate or extent of small GTPase mediated signal transduction. (Gene Ontology, GO_0051058)
Link: http://amigo.geneontology.org/amigo/term/GO:0051058
